Human hepatitis A virus Hu/Australia/HM175/1976: curated Gene Ontology annotations
Source: UniProt-GOA
Evidence codes: EXP inferred from experiment; IDA direct assay

symbiont-mediated pore formation in host plasma membrane (biological process, GO:0044658)
- P08617 (Genome polyprotein): involved in, IDA PMID:26515753

symbiont-mediated suppression of host toll-like receptor signaling pathway (biological process, GO:0039722)
- P08617: involved in, IDA PMID:21931545

virion assembly (biological process, GO:0019068)
- P08617: involved in, IDA PMID:9988685

5'-3' RNA polymerase activity (molecular function, GO:0034062)
- P08617: enables, EXP PMID:8291234

RNA-directed RNA polymerase activity (molecular function, GO:0003968)
- P08617: enables, IDA PMID:8291234

cysteine-type endopeptidase activity (molecular function, GO:0004197)
- P08617: enables, IDA PMID:1850033; enables, EXP PMID:1850033

host cell membrane (cellular component, GO:0033644)
- P08617: located in, EXP PMID:9645199; located in, EXP PMID:26515753; located in, EXP PMID:9875331

host cell mitochondrial outer membrane (cellular component, GO:0044193)
- P08617: located in, EXP PMID:17438296

icosahedral viral capsid (cellular component, GO:0019030)
- P08617: located in, IDA PMID:25327248
